decreased liver triglyceride level
Rattus norvegicus, Rat Genome Database, Mammalian Phenotype annotations

reduced concentration of naturally occurring esters of three fatty acids and glycerol in the liver; triglycerides are widespread in adipose tissue, commonly circulate in the blood in the form of lipoproteins, and are involved in the process of bidirectional transference of adipose fat and blood glucose with the liverower than normal concentration of triacylglycerols in the liver

Identifier: MP:0009356
Synonyms: decreased hepatic triglyceride level; reduced hepatic triglyceride level; reduced liver triglyceride level
Parent terms: is a decreased triglyceride level; is a abnormal liver triglyceride level

Genes whose perturbation gives this phenotype (1):
- Zbtb16 (zinc finger and BTB domain containing 16): PMID:28396530
